Organism: Homo sapiens
Source: ChEA3 tissue library, adipose
Content: genes co-expressed with the factor in samples of this tissue

Co-expressed genes (300):
CHST14, DOK4, HOMER3, MEN1, CAPN1, TGFB1I1, POFUT2, EFEMP2, PPP1R18, CCDC74B, CD99, LSM14B, MLLT1, DBN1, SYDE1, CLSTN1, PRKCSH, TMEM240, PCDHGC3, IER5L, DCTN1, KCTD17, VASN, CALHM2, TCF3,
C11orf68, CTB-50L17.10, PLCB3, U2AF2, MXRA8, CCDC102A, NLGN2, B3GNT8, LRP10, SNAPC4, GNB2, CDR2L, PTBP1, CCDC74A, ARPC1B, TAF6, PLOD3, TAX1BP3, ARFGAP1, CDC42EP1, RAB34, TRPV4, ISLR, ZDHHC7, KIF3C,
OSBPL5, MRC2, PRAF2, CCDC136, CLEC11A, NFATC4, GJC2, UBA1, CHMP1A, SRC, MEIS3, FSCN1, MARVELD1, MGAT4B, TRIM28, SPATC1L, HDAC5, CANT1, SLC45A1, NBL1, PKN1, RAB11FIP3, PLIN3, PRDM8, CHD3,
RHBDF1, CPLANE2, TMEM79, ACTG1, CARM1, CLIP2, LEMD2, BTBD2, MAMSTR, NAB2, MMP14, REEP4, KHSRP, GANAB, KLHL17, INPPL1, METTL27, EMD, ACD, VKORC1, CORO1B, RELA, SCARF2, RELL2, MYPOP,
FKBP10, PCOLCE, QSOX1, SHKBP1, STT3A, HRH1, SART1, P4HB, TPM4, P3H3, PHETA2, ZNF598, AP2M1, C8orf58, JAM3, HCFC1R1, FKBP1B, RPL8, KCTD15, TSPAN17, FZR1, GGT7, ERF, FHL3, RTN2,
HNRNPA0, DDOST, BASP1, ARMCX2, PFN1, PRSS53, RNPEP, PIAS3, NDOR1, HOXC11, PPP4C, LRRC32, PRPF19, CACNB3, SF3A2, ERCC2, SOX12, RCN3, PPIB, MYOF, ZNF408, CTA-963H5.5, CAPZB, WRNIP1, WDR1,
SLC35A2, SSBP4, CLCF1, NELFB, VAV2, LRRC42, FBRS, CENPB, LMF2, ATP8B2, SCYL1, RFNG, ARF1, GMEB2, IGFBP6, KDELR1, UBE2Z, CALM3, RPLP1, LPCAT1, CCL26, ZDHHC8, ELFN1, TGFB1, CUEDC1,
RNH1, SDF4, COLGALT1, SMPD1, CERCAM, SLC39A13, RABAC1, RAVER1, PAK4, MVP, DAPK3, CTTN, PTTG1IP, RBM10, TMEM250, LOXL1, ARHGDIA, CD276, EVA1B, MARCKS, CAD, APBB1, ZNF319, ZYX, CPNE1,
TSC22D4, PDIA5, PAMR1, PIP5K1C, HOXC4, VAT1, TRAF2, MUS81, LAMP1, GPRIN1, CKAP4, NCS1, DAP, PTK7, MAP2K2, MNMIP1, RPS2P5, SH3GL1, KRABD3, ECM1, HIC1, DAXX, GNB3, LDOC1, RABEP2,
ID3, MRGPRF, SLC16A5, CCHCR1, PRRX2, TADA3, TEAD3, GLI2, MPG, STX1A, CHERP, IFT140, RBCK1, SGSH, JDP2, POGLUT2, HSPB1, TPBG, CNN2, MYDGF, ARSI, UCN, IRX3, MED25, EXT2,
IRAK1, RIC8A, HM13, OTUD5, RUSC1, ZNF865, BAG6, CNNM4, TSHZ3, RAB35, RP11-196G11.1, INKA1, A4GALT, LZTS2, CTSA, CALU, LTBP3, FKRP, EMP3, AIP, MTA1, SMPD4, YIPF3, SRRM3, BAX,
MBOAT7, RAI1, UPF1, SPATA2, EIF4H, TBX1, TAB1, AC112497.1, RANBP3, NECTIN2, FN1, ZNF628, HDAC7, GPSM1, ZNF579, TPST1, ZNF703, RBM42, RPL29P19, FXYD5, GTF2F1, NIBAN2, REXO2, ACOT7, SMIM29

Transcription factor: RARG (retinoic acid receptor gamma)
